Organism: Drosophila melanogaster
Source: Gene Ontology annotations
Aspect: biological process
Evidence codes: IBA biological aspect of ancestor; IMP mutant phenotype

Genes annotated directly (2):
- CG1407 (uncharacterized protein): involved in, IBA
- unc-104 (uncoordinated-104): involved in, IMP PMID:17643120

Further genes annotated to more specific terms (2):
VhaAC45RP, Vha13

GO term: synaptic vesicle maturation
Steps required to form an initiated synaptic vesicle into a fully formed and transmissible synaptic vesicle.
Identifier: GO:0016188
Parent terms: is a vesicle organization; is a developmental maturation
Child terms with annotated genes: synaptic vesicle lumen acidification (2)
